NFKB1 27076634 ChIP-Seq BEAS2B Human Lung Inflammation (part 2 of 2)
Homo sapiens, Enrichr library ChEA 2022

Study: PMID:27076634
Set type: target genes near binding peaks of a transcription factor in ChIP experiments
Resource: https://maayanlab.cloud/chea3/

Genes, continued:
MOCS2, MOCS3, MOGAT1, MOGAT2, MON2, MORC1, MORC3, MPDZ, MPLKIP, MPP4, MPP7, MPPED2, MPZL1, MRAS, MREG, MRI1, MROH9, MRPL1, MRPL15, MRPL33, MRPL45, MRPS18A, MRPS22, MRPS23, MRPS28,
MRPS30, MRPS6, MRRF, MSL1, MSL2, MSR1, MSRA, MSTO1, MT1A, MT1E, MT1HL1, MTAP, MTBP, MTCL1, MTHFD1L, MTHFD2L, MTMR11, MTMR3, MTMR7, MTRF1, MTRR, MTSS1, MTURN, MTUS1, MTUS2,
MTX2, MUC1, MUC5B, MUSK, MUTYH, MVB12B, MXD3, MYCN, MYEOV, MYH9, MYL1, MYL4, MYLK, MYLK3, MYO10, MYO1B, MYO1E, MYO3A, MYO3B, MYO6, MYOM1, MYOM2, MYOZ3, MYT1L, MYZAP,
MZT1, N4BP1, NAA11, NAA16, NAA25, NAA35, NAALADL2, NAB1, NABP1, NACC2, NADK2, NADSYN1, NAF1, NALCN, NAMPT, NANOG, NANOS1, NANS, NAP1L5, NAT1, NAT10, NAT2, NAV1, NAV2, NAV3,
NBEA, NBEAL1, NBPF14, NBPF15, NBPF20, NBPF3, NBPF9, NCALD, NCAM1, NCEH1, NCF1, NCK2, NCKAP1, NCKAP5, NCKIPSD, NCOA1, NCOA2, NCOA3, NCOA4, NCOA6, NCOA7, NCOR2, NDFIP1, NDRG1, NDST1,
NDST3, NDST4, NDUFAF2, NDUFB5, NDUFS4, NEBL, NEDD1, NEDD4, NEDD4L, NEDD9, NEGR1, NEIL3, NEK1, NEK10, NEK4, NEK7, NELL1, NELL2, NES, NETO1, NEURL1B, NEUROG3, NFAM1, NFATC1, NFATC2,
NFATC3, NFATC4, NFE2L2, NFIA, NFIB, NFIC, NFKB2, NFKBIA, NFKBIZ, NFXL1, NGF, NGLY1, NHEJ1, NHLRC3, NID1, NID2, NIF3L1, NIFK, NIN, NINJ1, NIPAL4, NKAIN2, NKAIN3, NKD2, NKIRAS1,
NKIRAS2, NKPD1, NKX2-4, NKX2-5, NLGN1, NLN, NLRP1, NLRP5, NMBR, NME9, NMT1, NMT2, NMUR2, NNMT, NOAZFP, NOC4L, NOD2, NOL10, NOL4L, NOM1, NOTCH2, NOTUM, NOVA1, NOVA2, NPAS2,
NPAS3, NPBWR1, NPC1, NPFFR2, NPIPA3, NPIPB3, NPPC, NPR3, NPRL3, NPTN, NPTX2, NPY2R, NR2C1, NR2F2, NR3C1, NR3C2, NR4A2, NR4A3, NR5A1, NRARP, NRCAM, NREP, NRG1, NRG3, NRG4,
NRIP1, NRP2, NRSN1, NRXN1, NRXN2, NRXN3, NSA2, NSD1, NSG1, NSL1, NSMAF, NSMCE1, NSUN7, NT5C1B-RDH14, NT5C2, NT5DC3, NT5E, NTNG2, NTRK2, NTRK3, NUAK2, NUBPL, NUCB2, NUCKS1, NUDT12,
NUDT13, NUF2, NUMA1, NUP153, NUP35, NUP93, NXN, NXNL2, NXPH3, NYAP2, OAZ2, OBSCN, OCA2, OCLN, OGFRL1, OGN, OIT3, OLAH, OLFML1, OLIG2, OLIG3, ONECUT3, OPCML, OPLAH, OPRM1,
OR10J1, OR10Q1, OR11H2, OR11H4, OR2F1, OR4C46, OR4D6, OR4F16, OR4F21, OR4N4, OR52M1, OR5H15, OR6B3, OR7A17, OR9A4, OR9K2, ORMDL1, OSBP, OSBP2, OSBPL2, OSBPL5, OSBPL6, OSBPL9, OSGIN2, OSMR,
OSR1, OSTF1, OSTM1, OSTN, OTOGL, OTOL1, OTOP1, OTOS, OTUD4, OTUD7A, OXA1L, OXCT1, OXGR1, OXR1, OXTR, P2RX7, P2RY1, P2RY11, P2RY12, P3H2, P4HA1, PABPC4L, PACRGL, PACS1, PACSIN2,
PAICS, PALLD, PALMD, PANK2, PANX1, PAPOLA, PAPOLG, PAPPA, PAPPA2, PAPSS2, PAQR5, PARD3, PARD3B, PARD6B, PARN, PARP11, PARP8, PARVA, PARVG, PATL2, PAWR, PAX6, PAX9, PAXIP1, PBX1,
PBX3, PC, PCCB, PCDH10, PCDH15, PCDH17, PCDH18, PCDH20, PCDH7, PCDH8, PCDH9, PCDHAC2, PCDHB6, PCGF5, PCNA, PCP4, PCSK1, PCSK5, PCTP, PDCD5, PDCD6IP, PDCD7, PDE10A, PDE1A, PDE1C,
PDE3A, PDE4A, PDE4B, PDE4D, PDE6B, PDGFB, PDGFC, PDGFRA, PDGFRB, PDHA2, PDIA6, PDK4, PDLIM1, PDLIM4, PDLIM5, PDP1, PDPN, PDXDC1, PDYN, PDZD2, PDZD8, PDZRN3, PDZRN4, PEA15, PEAK1,
PEF1, PEG10, PELI1, PEX2, PEX26, PEX5L, PEX7, PF4, PFKFB2, PFKFB3, PFN1, PGAP2, PGC, PGLYRP2, PGM3, PGRMC2, PGS1, PHACTR1, PHACTR3, PHACTR4, PHF21A, PHF3, PHIP, PHLDA1, PHLDA3,
PHLDB2, PHTF2, PHYHD1, PHYHIPL, PI4K2B, PI4KA, PICALM, PID1, PIGC, PIGK, PIGM, PIGP, PIGT, PIGW, PIK3C2G, PIK3C3, PIK3CD, PIK3R1, PIK3R4, PIK3R5, PIK3R6, PIM1, PIM3, PIP4K2A, PIP5K1A,
PISD, PITPNA, PITRM1, PITX2, PIWIL2, PJA2, PKIA, PKIB, PKN2, PKNOX2, PKP2, PKP4, PLA2G4A, PLA2G4E, PLA2G5, PLA2G6, PLAU, PLB1, PLCB1, PLCB4, PLCH1, PLCL1, PLCXD3, PLD1, PLEC,
PLEK, PLEKHA2, PLEKHA5, PLEKHA7, PLEKHB2, PLEKHD1, PLEKHG1, PLEKHG3, PLEKHG4B, PLEKHG6, PLEKHH3, PLEKHM3, PLGLB2, PLGRKT, PLIN3, PLK2, PLLP, PLOD2, PLSCR1, PLSCR2, PLXNA1, PLXNA2, PLXNA4, PMAIP1, PMFBP1,
PMP2, PMS2, PNMA2, PNPLA3, PNPT1, PNRC1, PNRC2, POC1B, POC5, PODXL, POFUT3, POFUT4, POLK, POLM, POLQ, POLR1D, POLR2M, POLR3B, POM121C, POMP, POMZP3, PON1, POPDC3, POSTN, POTEA,
POTEB, POTED, POTEF, POTEH, POTEM, POU1F1, POU2F1, POU3F2, POU4F1, POU4F2, POU4F3, POU5F1B, POU6F2, PPA2, PPARA, PPARD, PPARGC1A, PPARGC1B, PPCDC, PPFIA2, PPFIBP2, PPIAL4F, PPIF, PPIL1, PPL,
PPM1D, PPM1H, PPP1CB, PPP1R12A, PPP1R12B, PPP1R18, PPP1R1C, PPP1R3A, PPP1R3C, PPP1R9A, PPP2R1B, PPP2R2A, PPP2R2B, PPP2R2C, PPP2R3A, PPP2R5E, PPP3CA, PPP3CB, PPP3CC, PPP3R1, PPP4R2, PPP4R4, PRDM1, PRDM11, PRDM12,
PRDM2, PRDM5, PRDX6, PRELID2, PREP, PREX1, PRH1, PRICKLE1, PRICKLE2, PRIM2, PRKACB, PRKAG2, PRKAG3, PRKAR1A, PRKAR1B, PRKAR2A, PRKAR2B, PRKCA, PRKCB, PRKCE, PRKCH, PRKCZ, PRKD1, PRKG1, PRKG2,
PRKRIP1, PRL, PRLR, PRMT2, PRMT6, PRMT8, PROCR, PROS1, PROX2, PRPF18, PRPS1L1, PRR11, PRR16, PRR20D, PRRC2C, PRRX2, PRSS27, PRSS55, PRTFDC1, PRTG, PRUNE2, PSAP, PSAT1, PSD4, PSG1,
PSG11, PSKH2, PSMA6, PSMB7, PSMB9, PSMD11, PSMD12, PSMD14, PSMD6, PSMD7, PSME2, PSME4, PSTPIP1, PSTPIP2, PTBP2, PTCD2, PTCHD4, PTEN, PTGER4, PTGES, PTGFR, PTGIS, PTGR2, PTGS1, PTGS2,
PTH, PTH1R, PTH2R, PTHLH, PTK2, PTN, PTPN1, PTPN11, PTPN14, PTPN21, PTPN3, PTPN9, PTPRA, PTPRB, PTPRD, PTPRE, PTPRG, PTPRJ, PTPRK, PTPRM, PTPRO, PTPRQ, PTPRT, PTPRU, PTPRZ1,
PTTG2, PUS10, PUS7, PWP1, PWP2, PXDC1, PXDNL, PYGB, PYHIN1, QKI, QPCT, QRFPR, QTMAN, R3HDM1, RAB11A, RAB11FIP1, RAB12, RAB27B, RAB38, RAB3C, RAB3GAP1, RAB3GAP2, RAB3IP, RAB42, RAB5A,
RAB6B, RAB8B, RABGAP1L, RAD51B, RADIL, RAG2, RAI14, RALGAPA1, RALGAPA2, RALGAPB, RALGDS, RALGPS2, RALYL, RANBP17, RAP1B, RAP1GAP, RAP1GDS1, RAP2A, RAPGEF1, RAPGEF2, RAPGEF3, RAPGEF4, RARB, RARG, RARRES1,
RASA2, RASA3, RASAL2, RASEF, RASGEF1A, RASGEF1B, RASGRF1, RASGRP3, RASL11A, RASL11B, RASSF2, RASSF3, RASSF4, RASSF6, RASSF9, RAX, RBBP6, RBFOX1, RBFOX2, RBFOX3, RBM12, RBM19, RBM26, RBM43, RBM46,
RBMS1, RBMS2, RBMS3, RBPJ, RCAN1, RCE1, RCVRN, RDH14, RDH8, RDX, RECK, REEP3, REG3G, RELL1, RELN, REPIN1, RERE, RERGL, REV1, RFC3, RFC4, RFFL, RFPL4B, RFTN1, RFX1,
RFX3, RFX7, RFX8, RGCC, RGL1, RGMB, RGPD3, RGS1, RGS18, RGS21, RGS3, RGS9, RHBDD1, RHOBTB1, RHOU, RIC8B, RIMBP2, RIMS1, RIMS2, RIN1, RIN2, RIOK2, RIPK2, RIPK4, RIT2,
RLBP1, RLN3, RMDN2, RNASE2, RND3, RNF11, RNF141, RNF145, RNF152, RNF175, RNF19A, RNF20, RNF217, RNF41, RNLS, ROBO1, ROBO2, ROPN1B, ROR1, ROR2, RORA, RORB, RORC, ROS1, RP1,
RPAP1, RPF2, RPGRIP1L, RPL10L, RPL22L1, RPL23A, RPL28, RPL7L1, RPN2, RPRD1B, RPS10, RPS23, RPS29, RPS6KA2, RPS6KA5, RPTN, RPTOR, RPUSD4, RRAD, RRAGC, RRAS2, RREB1, RRM2, RRP15, RSL24D1,
RSPH1, RSPH4A, RSPO3, RSU1, RTTN, RUMY2, RUMY4, RUNX1, RUNX1T1, RUNX2, RUNX3, RXRA, RXRG, RYR2, RYR3, S100A16, S100A3, S1PR3, SAMD14, SAMD4A, SAMD5, SAMD9, SAMD9L, SAMHD1, SARNP,
SARS2, SART3, SASH1, SATB1, SATB2, SAXO6, SBF2, SBNO2, SCAMP1, SCAND3, SCAP, SCAPER, SCEL, SCG2, SCGB1A1, SCMH1, SCN11A, SCN1A, SCRG1, SCYL3, SDC3, SDCBP, SDCBP2, SDCCAG8, SDHAF3,
SDK1, SEC16B, SEC22B, SEC61G, SEL1L, SEL1L3, SEMA3A, SEMA3C, SEMA3D, SEMA3E, SEMA4A, SEMA4C, SEMA4D, SEMA5A, SEMA6A, SEMA6D, SEMA7A, SEPTIN4, SEPTIN8, SEPTIN9, SERBP1, SERINC4, SERINC5, SERP2, SERPINA1,
SERPINA10, SERPINA5, SERPINA6, SERPINA9, SERPINE1, SERPINE2, SERPINF2, SERTAD2, SERTAD4, SESTD1, SETBP1, SETMAR, SEZ6, SEZ6L, SF3A3, SFMBT1, SFMBT2, SFRP1, SFRP2, SFSWAP, SGCD, SGCE, SGCZ, SGIP1, SGK1,
SGPP2, SH2D1B, SH2D3C, SH2D6, SH3BP4, SH3BP5, SH3D19, SH3GL1, SH3GL2, SH3GLB1, SH3PXD2B, SH3RF1, SH3RF2, SH3TC1, SH3TC2, SHANK2, SHB, SHC1, SHC4, SHCBP1L, SHF, SHH, SHISA3, SHISA4, SHISA9,
SHQ1, SHROOM3, SIGLEC15, SIGLEC8, SIGLEC9, SIGLECL1, SIK1, SIK2, SIK3, SIL1, SIM1, SIPA1L2, SIRPA, SIRPB2, SIRT5, SIX3, SIX6, SLAMF1, SLC11A2, SLC12A2, SLC12A8, SLC15A5, SLC16A12, SLC16A7, SLC16A9,
SLC17A1, SLC17A5, SLC17A6, SLC18A2, SLC19A1, SLC19A2, SLC19A3, SLC20A1, SLC22A1, SLC22A10, SLC22A16, SLC22A23, SLC22A3, SLC22A9, SLC23A1, SLC24A1, SLC24A4, SLC25A13, SLC25A24, SLC25A26, SLC25A37, SLC25A46, SLC25A48, SLC25A51, SLC26A2,
SLC26A7, SLC26A8, SLC27A1, SLC28A3, SLC2A1, SLC2A12, SLC2A13, SLC2A6, SLC30A1, SLC30A2, SLC30A7, SLC30A8, SLC35A3, SLC35B3, SLC35B4, SLC35D4, SLC35F1, SLC35F3, SLC35F5, SLC35G1, SLC36A4, SLC37A1, SLC38A1, SLC38A11, SLC38A2,
SLC38A4, SLC38A9, SLC39A10, SLC39A11, SLC39A14, SLC39A8, SLC40A1, SLC41A1, SLC45A1, SLC45A4, SLC4A10, SLC4A4, SLC4A7, SLC5A1, SLC6A13, SLC6A15, SLC6A19, SLC6A9, SLC7A9, SLC8A1, SLC9A2, SLC9A8, SLC9B1, SLC9C2, SLCO1B3,
SLCO2A1, SLCO3A1, SLCO4C1, SLCO5A1, SLCO6A1, SLIT2, SLITRK1, SLITRK3, SLITRK6, SLMAP, SLTM, SLX4IP, SMAD1, SMAD2, SMAD3, SMAD4, SMAD6, SMAGP, SMARCA2, SMARCAD1, SMARCB1, SMARCC1, SMARCD2, SMC2, SMC5,
SMCHD1, SMG9, SMIM15, SMIM18, SMIM20, SMIM21, SMIM3, SMNDC1, SMOC2, SMOX, SMURF2, SNAI1, SNAP23, SNAP25, SNCAIP, SNED1, SNF8, SNN, SNRK, SNRNP35, SNRPA1, SNRPB, SNRPF, SNRPN, SNTB1,
SNTB2, SNTG2, SNX13, SNX16, SNX19, SNX2, SNX30, SNX7, SOCS2, SOCS3, SOCS6, SOD2, SORBS2, SORCS1, SORCS2, SORL1, SOS1, SOST, SOSTDC1, SOWAHB, SOWAHC, SOX1, SOX13, SOX14, SOX17,
SOX4, SOX5, SOX6, SOX9, SP100, SP110, SP4, SPAG16, SPAG17, SPATA13, SPATA16, SPATA22, SPATA31A5, SPATA31A6, SPATA31C2, SPATA31D1, SPATA6, SPATS2L, SPCS3, SPDL1, SPDYE6, SPECC1, SPEF2, SPG7, SPHKAP,
SPI1, SPIC, SPIDR, SPIN1, SPINK2, SPINT3, SPOCD1, SPOCK1, SPOCK3, SPON1, SPOPL, SPP2, SPPL3, SPRED1, SPRY1, SPRY2, SPRY4, SPSB1, SPTBN1, SPTLC3, SRBD1, SRC, SRCIN1, SRD5A1, SREK1,
SRFBP1, SRGAP2, SRGN, SRP19, SRRM1, SRSF3, SRSF4, SRSF5, SSBP2, SSH2, SSTR1, SSTR2, SSUH2, SSX2IP, ST18, ST3GAL1, ST3GAL4, ST3GAL6, ST6GALNAC3, ST6GALNAC5, ST7, ST8SIA4, ST8SIA6, STAC, STARD13,
STARD4, STARD7, STAT4, STC1, STEAP3, STEAP4, STIM2, STK17B, STK3, STK32B, STK38, STK39, STK4, STK40, STMN2, STMN4, STMND1, STON2, STOX2, STRA6, STRN, STX1B, STX3, STX7, STX8,
STXBP6, STYX, SUCLG2, SUCNR1, SUGCT, SULF2, SULT1C3, SUMO3, SUN5, SUPT20H, SUPT3H, SUPT7L, SUSD1, SUSD2, SUSD4, SUZ12, SV2B, SVEP1, SVIL, SWT1, SYCP2L, SYF2, SYK, SYNDIG1, SYNE1,
SYNE2, SYNJ1, SYNJ2, SYNM, SYNPO, SYS1, SYT1, SYT10, SYT14, SYT16, SYT4, SYTL3, TAAR1, TAB2, TACR1, TADA2A, TAF1A, TAGLN2, TANC1, TANC2, TANGO2, TANGO6, TANK, TAOK1, TAP1,
TAPBP, TARP, TAS2R13, TAS2R19, TAS2R41, TASP1, TAX1BP1, TBATA, TBC1D2, TBC1D22B, TBC1D24, TBC1D3, TBC1D32, TBC1D5, TBC1D8, TBCA, TBK1, TBKBP1, TBL1XR1, TBX15, TBX18, TBX3, TBXAS1, TCF12, TCF4,
TCF7, TCF7L1, TCF7L2, TCN1, TCP11, TDG, TDRD1, TDRD3, TEAD1, TEC, TECRL, TEK, TENM2, TENM3, TENM4, TERF2, TESC, TESK2, TET2, TET3, TEX14, TEX2, TEX22, TEX26, TEX9,
TFAP2C, TFAP2D, TFB2M, TFCP2L1, TFEB, TFEC, TFPI, TFPI2, TFRC, TGFBI, TGFBR1, TGFBR2, TGFBR3, TGIF1, TGM2, TGM5, THADA, THAP9, THBS1, THBS2, THEM6, THNSL2, THOC1, THOC7, THRB,
THSD1, THSD4, THSD7A, THSD7B, THY1, TIA1, TIAM2, TICAM1, TIFA, TIGD6, TIMD4, TIMM50, TIMP3, TIMP4, TINAGL1, TIPARP, TIPE3, TJP2, TJP3, TLE1, TLE3, TLE4, TLK1, TLL1, TLN2,
TLR2, TLR5, TM4SF1, TM6SF1, TMC1, TMC3, TMCC1, TMCO1, TMCO5A, TMED10, TMEM106C, TMEM108, TMEM114, TMEM117, TMEM123, TMEM131, TMEM132B, TMEM132C, TMEM132D, TMEM158, TMEM161B, TMEM167A, TMEM17, TMEM170B, TMEM18,
TMEM182, TMEM184C, TMEM196, TMEM204, TMEM212, TMEM214, TMEM232, TMEM245, TMEM252, TMEM254, TMEM26, TMEM260, TMEM263, TMEM38B, TMEM45A, TMEM52B, TMEM64, TMEM65, TMEM68, TMEM74, TMIGD1, TMOD1, TMOD3, TMPRSS11E, TMPRSS15,
TMTC1, TMTC2, TMTC3, TMX1, TMX3, TNC, TNF, TNFAIP2, TNFAIP3, TNFAIP6, TNFAIP8, TNFRSF11A, TNFRSF11B, TNFRSF18, TNFRSF21, TNFRSF4, TNFRSF6B, TNFRSF8, TNFSF10, TNFSF13B, TNFSF14, TNFSF18, TNFSF8, TNIK, TNIP1,
TNIP2, TNK2, TNKS, TNNI3K, TNP1, TNPO1, TNPO2, TNR, TNRC6B, TNRC6C, TNS1, TNS2, TNS3, TOB2, TOLLIP, TOM1L1, TOMM7, TOP1, TOP2B, TOP3A, TOPBP1, TOR1AIP2, TOR4A, TOX, TOX2,
TP53BP2, TP53TG3D, TP63, TPBG, TPCN1, TPD52L1, TPRG1, TPST1, TPTE, TPX2, TRABD2B, TRAF1, TRAF2, TRAF3, TRAF3IP2, TRAFD1, TRAK1, TRAK2, TRAM1L1, TRAM2, TRAPPC13, TRAPPC8, TRDN, TRERF1, TRIB1,
TRIB2, TRIM16, TRIM2, TRIM22, TRIM24, TRIM25, TRIM29, TRIM33, TRIM36, TRIM37, TRIM38, TRIM44, TRIM48, TRIM49B, TRIM51, TRIM59, TRIM71, TRIM8, TRIO, TRIOBP, TRIP12, TRMT61B, TRNP1, TRPC1, TRPC4,
TRPC4AP, TRPC7, TRPM1, TRPM6, TRPM7, TRPS1, TRPV2, TRRAP, TSC1, TSC22D2, TSEN15, TSGA10, TSHZ2, TSKS, TSN, TSNARE1, TSPAN11, TSPAN13, TSPAN18, TSPAN2, TSPAN4, TSPAN5, TSPAN8, TSPO, TSPYL5,
TTBK2, TTC1, TTC23, TTC29, TTC3, TTC39B, TTC39C, TTC8, TTC9, TTC9B, TTI1, TTLL1, TTLL11, TTLL3, TUBE1, TUSC1, TUSC3, TWIST1, TWIST2, TXK, TXNDC16, TXNDC2, TXNIP, TXNL1, TXNL4A,
TXNL4B, TXNRD1, TYRP1, TYW2, UACA, UBA6, UBAC1, UBALD1, UBAP1, UBAP2, UBASH3A, UBE2D1, UBE2E1, UBE2E2, UBE2E3, UBE2O, UBE2U, UBE2V2, UBE3A, UBE3C, UBE3D, UBE4A, UBL3, UBR3, UBR4,
UBTD2, UCHL5, UCKL1, UCN3, UCP2, UGCG, UGGT1, UGGT2, UGP2, UGT2B28, UGT8, UHRF2, UMODL1, UNC13A, UNC13B, UNC50, UNC5A, UNC5B, UNC5C, UNC5CL, UNC5D, UNC79, UPB1, UPK2, UPK3A,
UQCRHL, USH2A, USO1, USP13, USP14, USP16, USP25, USP28, USP29, USP31, USP33, USP34, USP38, USP40, USP45, USP53, UST, UTP6, UTRN, UVRAG, UXS1, VAC14, VANGL1, VAPA, VARS2,
VAV3, VCAM1, VCAN, VDAC1, VDAC3, VEGFC, VGLL2, VGLL3, VGLL4, VMP1, VPS13C, VPS37B, VPS41, VPS4A, VPS53, VPS72, VRK1, VRK2, VSTM2A, VSTM2L, VWA3A, VWA5B1, VWA8, VWC2L, VWDE,
WARS2, WASF2, WASF3, WBP1L, WDR11, WDR17, WDR26, WDR27, WDR37, WDR38, WDR41, WDR5B, WDR64, WDR7, WDR70, WDR72, WDR75, WDR86, WFDC3, WIF1, WIPI2, WNT10A, WNT2, WNT4, WNT5A,
WRN, WSCD1, WTAP, WWC1, XDH, XIRP2, XKR3, XKR8, XPA, XPNPEP1, XPOT, XRN1, XXYLT1, YPEL1, YPEL5, YTHDC2, YTHDF1, YWHAE, YWHAZ, ZBBX, ZBED11, ZBED2, ZBED8, ZBP1, ZBTB10,
ZBTB16, ZBTB20, ZBTB38, ZBTB40, ZBTB7A, ZBTB7C, ZBTB8A, ZBTB9, ZC2HC1B, ZC3H12A, ZC3H12C, ZC3H15, ZC3H3, ZC3H6, ZCCHC17, ZCCHC2, ZCCHC7, ZDBF2, ZDHHC23, ZDHHC7, ZDHHC8, ZEB1, ZEB2, ZFAND2A, ZFAND3,
ZFAND4, ZFAT, ZFHX3, ZFHX4, ZFP36, ZFP36L1, ZFP36L2, ZFP64, ZFPM2, ZFR, ZFYVE9, ZGRF1, ZHX1, ZHX2, ZIC1, ZMIZ1, ZMYM1, ZMYND8, ZNF101, ZNF117, ZNF12, ZNF133, ZNF136, ZNF141, ZNF148,
ZNF155, ZNF18, ZNF184, ZNF189, ZNF200, ZNF217, ZNF227, ZNF230, ZNF267, ZNF285, ZNF322, ZNF324B, ZNF326, ZNF341, ZNF347, ZNF365, ZNF366, ZNF37A, ZNF385B, ZNF385D, ZNF414, ZNF416, ZNF431, ZNF438, ZNF445,
ZNF462, ZNF469, ZNF484, ZNF488, ZNF507, ZNF512, ZNF519, ZNF521, ZNF557, ZNF572, ZNF579, ZNF583, ZNF584, ZNF589, ZNF608, ZNF638, ZNF644, ZNF648, ZNF653, ZNF669, ZNF678, ZNF680, ZNF687, ZNF7, ZNF703,
ZNF704, ZNF708, ZNF713, ZNF726, ZNF730, ZNF746, ZNF76, ZNF763, ZNF770, ZNF777, ZNF789, ZNF804A, ZNF827, ZNF84, ZNF91, ZNF99, ZP4, ZPLD1, ZSCAN23, ZSWIM2, ZWINT, ZYG11A, ZZZ3
